# ZNF720

Organism: Homo sapiens
Source: miEAA, NPInter mature

microRNAs (7):
- hsa-miR-1976
- hsa-miR-205-3p
- hsa-miR-4279
- hsa-miR-4284
- hsa-miR-4316
- hsa-miR-498-5p
- hsa-miR-941
